regulation of dauer larval development (GO:0061065)
Caenorhabditis elegans, WormEnrichr library GO Biological Process GeneRIF Predicted zscore

Set type: genes predicted for the term from their co-expression with genes already linked to it

Genes (200):
spc-1 zfp-1 unc-80 magi-1 pde-3 nrx-1 exp-2 C35E7.4 R04E5.8 rbf-1 lin-14 spv-1 nhl-3 marc-5 hif-1 daf-1 F54C8.6 pac-1 mig-10 unc-9 jac-1 unc-44 olrn-1 unc-31 unc-104
pef-1 Y43F8C.3 sup-37 ptp-1 unc-36 tag-180 qui-1 shn-1 ctbp-1 M02E1.1 plx-2 unc-2 dgk-1 toca-1 inx-1 B0198.3 ckk-1 cpna-5 sem-4 Y97E10AR.1 ckr-2 mig-38 rgs-6 lgc-39 tpa-1
F57A8.1 syd-2 mig-39 T13H5.1 W06H8.6 unc-16 miz-1 pqn-41 nep-11 nhr-40 scd-2 ilcr-1 epc-1 gfrl-1 dip-2 ncx-3 H10E21.5 dep-1 sad-1 egl-2 max-1 F57C7.4 unc-26 cla-1 F54E4.3
tmc-1 scd-1 cls-3 plc-1 rga-6 gpr-158 C29H12.6 trk-1 lrk-1 wdfy-3 din-1 nhr-4 nca-2 F54G2.1 let-526 grk-1 dsh-1 unc-103 aex-3 DH11.5 camt-1 dgk-3 C11E4.6 frm-8 tol-1
lad-2 jmjd-3.1 madd-2 mfsd-6 zfh-2 cbp-1 Y54G2A.26 ZK287.1 hlh-30 jip-1 unc-13 daf-19 ldb-1 che-12 F32B5.7 T28D6.4 unc-73 frm-3 unc-14 daf-5 Y64G10A.7 unc-77 toe-4 rhgf-1 gar-2
unc-18 tag-278 F26F12.3 K02A6.3 clip-1 syg-2 rgs-1 myrf-2 ccb-1 apa-2 gbb-1 F28E10.1 jph-1 ptp-3 unc-70 nlr-1 pde-4 unc-79 fmil-1 K09F5.6 unc-41 hda-4 Y73F8A.5 mig-15 C35E7.2
unc-10 slo-1 zag-1 F10E7.9 T14B1.1 cest-19 egl-19 hpk-1 attf-4 ptl-1 W03G11.4 sma-9 abts-3 dpy-21 zoo-1 lit-1 bug-1 ptr-5 ceh-6 twk-2 cfi-1 kcnl-3 nhr-1 bam-2 syd-1
rig-1 sipa-1 unc-53 pitp-1 dyc-1 acy-1 nsy-1 nlg-1 rpm-1 alr-1 F33G12.6 K05F1.6 jnk-1 kin-29 dop-5 syg-1 daf-3 arcp-1 ddr-2 anoh-2 mpz-1 lin-59 mapk-15 unc-1 Y67D8C.9
